Organism: Homo sapiens
Source: Gene Ontology annotations
Aspect: molecular function
Evidence codes: IBA biological aspect of ancestor; IDA direct assay

Genes annotated directly (1):
- DCAF1 (DDB1 and CUL4 associated factor 1): enables, IDA PMID:24140421; IBA

GO term: histone H2AT120 kinase activity
Catalysis of the reaction: histone H2A-threonine (position 120) + ATP = histone H2A-phosphothreonine (position 120) + ADP. This reaction is the addition of a phosphate group to the threonine residue at position 120 of histone H2A.
Identifier: GO:1990244
Synonyms: histone H2A-T120 kinase activity; histone H2AS120 kinase activity; histone kinase activity (H2A-T120 specific); histone threonine kinase activity (H2A-T120 specific)
Parent terms: is a protein serine/threonine kinase activity; is a histone H2A kinase activity
